FLYWCH1 (FLYWCH-type zinc finger 1)
Homo sapiens, ChEA3 tissue library, prostate

Content: genes co-expressed with the factor in samples of this tissue

Co-expressed genes (300):
MAN2C1, PKD1, SH2B1, TSC2, MBD6, ARAP1, PACS2, MAPK8IP3, PKD1P6, PKD1P1, FHIP2B, ULK1, EML3, SIN3B, PIP5K1C, NCKAP5L, TAF1C, ARHGEF17, GAS6, TBC1D17, SGSM2, TUBGCP6, NCOR2, HDAC7, RP11-958N24.1,
FBRS, ARHGEF1, DOCK6, PIGQ, LMF1, PLXNB2, TRIM8, KMT2B, CLCN7, ZNF444, CTIF, FZR1, CNOT12, CSNK1D, ARFGAP2, ARHGEF40, ABR, PPP1R12C, IRF3, GAK, TNS2, E4F1, TNRC18, TCF25, TEPSIN,
SLC12A4, CIC, USP20, ANKRD13D, LRP1, SYMPK, NISCH, FOXP4, SLC39A13, XYLT2, SNX33, FBXW4, CYBC1, MGRN1, AP5Z1, NFATC4, PML, PTOV1, MAU2, ZBTB4, COL4A2, TOM1L2, CSAD, FCSK, PDLIM7,
LTBP3, INO80E, DLGAP4, FLNA, PIEZO1, GIGYF1, FHIP1B, ACBD4, RAB11FIP3, ABCC10, ATG16L2, PACS1, SPEG, SETD1B, POLL, CYB5R3, RHBDF1, CEP170B, MYO15B, LRP10, AP1G2, SORBS3, SGSH, PPP1R37, ARHGAP1,
COL18A1, LENG8, LZTS2, CAMTA2, CRAMP1, CACNA1H, PGS1, MLXIP, GATD1, PRKD2, PLXNA3, DENND2B, DMPK, RTEL1-TNFRSF6B, ENGASE, ATN1, MYO18A, LDB1, LTBP4, ABCD4, CEP164, LZTR1, GALNS, ZNF335, NUCB1,
RAB40C, TPCN1, IGHMBP2, DMWD, ZMIZ2, ZC3H7B, SLC38A10, FAM193B, STAT6, RIN3, SBF1, INPPL1, CALCOCO1, ITGA7, ADCY6, APBA3, GNPTG, DTX3, AP2A2, TYK2, PPP6R2, DBNL, IFT140, CDK10, TLN1,
CORO7, MYO9B, ARFGAP1, TMEM198B, NEIL1, STAT2, ERBB2, HSF4, ACIN1, CENPT, CASKIN2, RP11-1212A22.1, ZDHHC8, EXOC7, PRR12, HEXD, EXD3, SH3GLB2, AKT2, FBXO31, MLLT6, PLXNB1, TMEM94, TJAP1, PTPN23,
SEMA4C, SNRNP70, PHRF1, HDAC6, GRK2, GGA1, MOB3A, NYNRIN, RNF31, FAIM2, NATD1, WDR81, FURIN, DENND6B, RANBP3, SIPA1, JPH2, TRADD, CBX7, PALM, SAMD4B, KMT2D, HIP1R, MINK1, IGSF9B,
SUN2, PLEKHO2, IL4R, PYGB, TPSB2, BRF1, CFAP410, ZBTB47, SLC8B1, HDAC5, TMEM63A, LRCH4, TAGLN, RHOT2, CUEDC1, RABEP2, KLHL36, PPP2R3B, CUL9, TECPR2, EVL, SPPL2B, MOB2, ARSA, SYVN1,
CABIN1, GLIS2, LRP5, PPM1F, LTBR, PLD3, GRIK5, RPTOR, CAPN15, SPRYD3, EME2, LAMB2, DNM2, UPF1, TSPAN9, SOX13, ATF6B, TEP1, TCIRG1, DEF8, ARHGAP27, LMF2, LCAT, MZF1, MADD,
ZNF423, SLC27A1, TGFB1I1, SYNGR1, MED25, ZSCAN18, RFNG, EPN1, MCRIP1, NPIPA1, NADSYN1, RUSF1, CDAN1, PER1, SLC26A11, TOM1, BEGAIN, HELZ2, ATG2A, TLE5, PNKP, UBALD1, HPS1, TNFSF12, PFKL,
SRRM2, CCDC120, BICRA, FLCN, SRCAP, MBD1, OBSCN, ADGRA2, CRY2, SMTN, CCDC57, NXF1, PCED1A, D2HGDH, UNK, PIDD1, MAP3K11, KLHDC4, AMDHD1, MUS81, WHRN, YJU2B, CC2D1A, PLEKHG3, KATNIP
